GO term: histone H3R17 methyltransferase activity
Species: Bos taurus
Database: Gene Ontology annotations
Description: Catalysis of the reaction: S-adenosyl-L-methionine + (histone H3)-arginine (position 17) = S-adenosyl-L-homocysteine + (histone H3)-N-methyl-arginine (position 17). This reaction is the addition of a methyl group to the arginine residue at position 17 of histone H3.
Identifier: GO:0035642
Synonyms: histone methylase activity (H3-R17 specific); histone methyltransferase activity (H3-R17 specific); histone-arginine N-methyltransferase activity (H3-R17 specific); histone-H3R17 methyltransferase activity
Parent terms: is a protein-arginine N-methyltransferase activity; is a histone H3 methyltransferase activity
Aspect: molecular function
Evidence codes: IBA biological aspect of ancestor; IEA electronic annotation

Genes annotated directly (2):
- CARM1 (coactivator associated arginine methyltransferase 1): enables, IEA
- METTL23 (methyltransferase like 23): enables, IBA
